microRNA set: AUGAGGA
Species: Arabidopsis thaliana
Database: miEAA, miRBase Seed family mature

microRNAs (5):
ath-miR854c, ath-miR854b, ath-miR854a, ath-miR854d, ath-miR854e
